Organism: Homo sapiens
Source: Enrichr library Elsevier Pathway Collection
Set type: genes taking part in a curated pathway
Resource: http://www.transgene.ru/disease-pathways/

Genes (39):
AKT1, BCL10, CARD11, CBL, CD19, CD38, CD79A, CD79B, FOS, GRB2, ITPR1, JUN, LAT, LCK, LYN, MALT1, MAP2K1, MAP2K2, MAP2K7, MAP3K1, MAP3K14, MAP3K7, MAP3K8, MAPK1, MAPK3,
MAPK9, NFKBIA, PDPK1, PIK3AP1, PLCG2, PRKCB, PTK2B, RAC1, RAF1, RASGRF1, SOS1, SYK, TRAF6, ZAP70

Gene set: CD38/CD19 -> JUN/FOS/NF-kB Signaling in B-cell Proliferation
